GO term: leg disc proximal/distal pattern formation
Species: Drosophila melanogaster
Database: Gene Ontology annotations
Description: The establishment, maintenance and elaboration of the proximal/distal axis of the leg imaginal disc, a precursor to the adult leg.
Identifier: GO:0007479
Parent terms: is a proximal/distal pattern formation, imaginal disc; is a leg disc pattern formation
Aspect: biological process
Evidence codes: IEP expression pattern; IMP mutant phenotype; TAS traceable author statement

Genes annotated directly (16):
- ru (roughoid): involved in, TAS PMID:12181552
- B-H2 (BarH2): involved in, IMP PMID:10648235
- Egfr (Epidermal growth factor receptor): involved in, IMP PMID:12181568; IMP PMID:15965980
- tsh (teashirt): involved in, IMP PMID:10545232; IMP PMID:10842058
- Lim1 (LIM homeobox 1): involved in, IMP PMID:11076760
- vn (vein): involved in, IEP PMID:15965980
- B-H1 (BarH1): involved in, IMP PMID:10648235
- disco (disconnected): involved in, IMP PMID:19756755
- pnt (pointed): involved in, IEP PMID:15965980
- Ras85D (Ras oncogene at 85D): involved in, IEP PMID:15965980
- rl (rolled): involved in, IEP PMID:15965980
- dac (dachshund): involved in, TAS PMID:10625531; TAS PMID:12181552
- ap (apterous): involved in, IMP PMID:11076760
- rho (rhomboid): involved in, IEP PMID:15965980
- Dll (Distal-less): involved in, TAS PMID:10625531; TAS PMID:11494318; TAS PMID:12181552; IMP PMID:19756755
- jing (jing): involved in, IMP PMID:16510782
